Organism: Homo sapiens
Source: Probes & Drugs

Targets (5):
- CYP2C19 (cytochrome P450 family 2 subfamily C member 19): biochemical pActivity 4.62
- CYP2D6 (cytochrome P450 family 2 subfamily D member 6 (gene/pseudogene)): biochemical pActivity 5.52
- CYP1A2 (cytochrome P450 family 1 subfamily A member 2): biochemical pActivity 4.54
- KCNH2 (potassium voltage-gated channel subfamily H member 2): biochemical pActivity 5.12
- CYP2C8 (cytochrome P450 family 2 subfamily C member 8): biochemical pActivity 4.64

Compound: GSK-369796
